Organism: Drosophila melanogaster
Source: Alliance of Genome Resources disease annotations
Evidence codes: IEA electronic annotation

Associated genes (1):
- Agxt (Alanine-glyoxylate aminotransferase): implicated, CEA (P{TRiP.TH02225}unspecified) PMID:29980178 | implicated via orthology, IEA based on AGXT (Hsa), Agxt (Mmu)

Disease: primary hyperoxaluria type 1
A primary hyperoxaluria characterized by failure to transaminate glyoxylate resulting in accumulation of calcium oxalate in various tissues that has material basis in homozygous or compound heterozygous mutation in the AGXT gene on chromosome 2q37.3.
Identifier: DOID:0111670
Synonyms: alanine-glyoxylate aminotransferase deficiency; glycolic aciduria; Hepatic AGT Deficiency; HP1; Oxalosis 1; oxalosis I
Parent terms: is a primary hyperoxaluria
